taurine:sodium symporter activity
Canis lupus familiaris, Gene Ontology annotations

Enables the transfer of a solute or solutes from one side of a membrane to the other according to the reaction: taurine(out) + Na+(out) = taurine(in) + Na+(in).

Identifier: GO:0005369
Parent terms: is a organic acid:sodium symporter activity; is a taurine transmembrane transporter activity
Aspect: molecular function
Evidence codes: IBA biological aspect of ancestor; IDA direct assay; IEA electronic annotation

Genes annotated directly (2):
- SLC6A11 (solute carrier family 6 member 11): enables, IEA
- SLC6A6 (solute carrier family 6 member 6): enables, IDA PMID:1518851; IEA; IBA
